Organism: Homo sapiens
Source: Harmonizome dataset HMDB Metabolites of Enzymes
Set type: metabolite
Association: protein-metabolite associations by manual literature curation
Measurement: association by literature curation

Genes (108):
DGAT2L6, TRPC6, TRPC3, CDIPT, DGKG, AWAT1, MOGAT1, PLPP3, MOGAT3, CDS2, PNPLA3, STAC3, PLEKHM3, RASGRP1, LIPG, RAF1, PRKCG, PRKCD, RASSF1, LIPF, RASGRP2, CIT, DGAT2, TNS2, DGKH,
ARHGEF2, PNPLA4, SGMS1, ROCK1, LIPE, SLC27A1, PLCZ1, CDC42BPA, PRKD3, PLCE1, PLCH1, UNC13A, PLPP1, CHPT1, VAV3, LIPC, GAL3ST1, ROCK2, PRKD1, PLCD1, DAGLB, PLCB3, PRKCI, PLCG2, VAV2,
ARAF, CDS1, PLPP2, PLCB4, AWAT2, TRPC7, DGAT1, BRAF, CDC42BPB, PLEKHM1, DGKQ, ARHGAP45, PNLIPRP3, DAGLA, GMIP, MOGAT2, MYO9B, PLCD4, PLCB2, UNC13B, RASGRP4, PRKCQ, PITPNM1, PRKD2, AGK,
RAPGEF2, PNLIP, CEL, PRKCE, DGKK, DGKI, PRKCH, PNPLA2, KSR2, DGKB, PRKCB, LPL, DEF8, PLCH2, ARHGEF28, PCYT1A, UNC13C, DGKE, PNLIPRP2, DGKA, PLCG1, PLCB1, ARHGAP29, PRKCA, PNLIPRP1,
KSR1, PGS1, CDC42BPG, PLCD3, SGMS2, PRKCZ, DGKD, AKAP13

Set: DG(18:4n3/0:0/20:4n3)
Link: http://www.hmdb.ca/metabolites/HMDB56373
